# glyceraldehyde-3-phosphate dehydrogenase (NAD+) (phosphorylating) activity

Organism: Macaca mulatta
Source: Gene Ontology annotations
Aspect: molecular function
Evidence codes: IBA biological aspect of ancestor; IEA electronic annotation

Catalysis of the reaction: D-glyceraldehyde 3-phosphate + phosphate + NAD+ = 3-phospho-D-glyceroyl phosphate + NADH + H+.

Genes annotated directly (2):
- GAPDHS (glyceraldehyde-3-phosphate dehydrogenase, spermatogenic): enables, IBA; IEA
- GAPDH (glyceraldehyde-3-phosphate dehydrogenase): enables, IEA; IBA

Identifier: GO:0004365
Parent terms: is a glyceraldehyde-3-phosphate dehydrogenase (phosphorylating, [NAD(P)+] ) activity
